# Zola07_426genes_CellDifferentiationMarkers

Organism: Homo sapiens
Source: GeneSigDB
Tissue: CellDifferentiationMarkers
Study organism: Human
Platform: N/A
Source paper: PMID 17174972, TableS11

cell differentiation markers : Human leukocyte and stromal cell molecules: the CD markers

Genes (345):
LAMP2, IL10RB, CD19, VPREB1, CD248, LILRB5, ERBB2, MRC2, TNFRSF10A, FCGR3A, TLR9, CD300C, LILRA4, SIGLEC7, MUC1, SLC44A1, PDCD1LG2, SIRPB2, FGFR2, TLR10, BST2, FASLG, TNFRSF10C, MCAM, FCER2,
TNFRSF10B, PROM1, ICAM3, CCR3, ITGB4, LY75, CD52, PTGDR2, ITGA6, SEMA4D, NECTIN3, KIR3DL2, ENPP3, CD53, KEL, CD28, KLRB1, GGT1, CD37, BST1, IL1R1, CTLA4, HMMR, ITGA4, LILRA1,
TNFRSF13C, CD1C, PLAUR, ABCG2, FCRL5, CD44, DPP4, SEMA7A, IL12RB1, FGFR1, CXCR4, FGFR3, NECTIN2, CD1B, KIR2DL1, BMPR1B, LEPR, IL7R, FCGR2B, KLRK1, IGSF8, TLR6, CCR9, IL1R2, THY1,
IGLL1, TNFSF13, ICOS, CD320, CCR1, TFRC, LILRA2, FGFR4, IGF1R, TNFRSF9, CCR2, CD33, CD14, CD177, FCGR2C, SELP, GP1BB, LILRP2, CD1D, CD63, ITGAL, TLR8, CCR5, CCR7, TNFRSF13B,
CXCR6, PROCR, TNFSF10, CSF2RA, PVR, FZD4, CEACAM6, CD47, NRP1, CD164, IL13RA1, CD74, CDH1, INSR, CD302, LAIR1, CD68, TNFRSF11A, JAM2, LAMP1, RHAG, ITGAD, CD163, ADGRE5, PTPRJ,
KIR3DP1, IL10RA, ITGA2B, CD96, KIR3DS1, CDH5, LILRB2, CD36, IL9R, IL4R, CEACAM3, TNFSF8, KLRD1, ADAM10, LILRA3, NGFR, L1CAM, CD86, ITGAV, CXCR3, IL2RA, SPN, JAG1, KIR3DL1, CD72,
CD180, CSF3R, CD79A, LILRB4, ICAM2, IFITM1, MST1R, RHD, DDR2, CD81, CD40LG, CD8A, CD80, FAS, NCR3, CD9, ITGB2, IL3RA, CD59, IL6R, IGF2R, ENPEP, LAMP3, CD58, CD2,
ART1, CD99, ITGAM, KIR2DL4, CSF1R, ITGA5, TNFRSF12A, LIFR, BTN3A1, CD300A, ALK, ATP1B3, CD69, CD151, SIGLEC9, CLEC4M, CD1A, CD276, IL18R1, IFNGR1, CR2, CD4, CD247, MSR1, TLR3,
THBD, ITGB1, SELE, BMPR1A, TLR2, FZD9, LILRB3, CCR6, NECTIN1, MRC1, NCR1, CD274, MME, CD5, GP1BA, PDGFRA, ADAM8, CD160, FCGR3B, FCAR, BSG, CD79B, LILRB1, TNFSF13B, BTLA,
CD244, SIRPB1, CEACAM1, ITGAX, CCR4, LY9, TNFRSF10D, SLAMF7, FUT3, CD3E, CD209, NT5E, KIR2DS4, KLRC1, CD3D, CR1, PRNP, SELPLG, GP5, IL2RG, DDR1, SLC3A2, TNFSF11, SIGLEC6, IL18RAP,
SIGLEC5, ICOSLG, CD82, CLEC10A, CEACAM5, GYPA, GP9, KDR, FLT3, F11R, GYPC, ITGA3, CD109, ABCB1, PSG1, TNFSF4, TNFRSF4, CD6, PLXNC1, IL13RA2, CD207, MELTF, ADAM17, SDC1, KIR2DL3,
CCR8, CD93, SLC4A1, FUT4, PECAM1, TNFRSF17, CD34, F3, ACKR1, CD40, CD22, CD83, TEK, CD38, ACE, IL2RB, FZD10, ADGRE2, NCR2, ANPEP, TNFRSF8, SLAMF1, TNFSF14, KLRC2, MPL,
GYPB, CD84, PDCD1, RHCE, PTPRC, ITGA2, LILRP1, PTGFRN, ALCAM, TLR1, LAG3, SELL, ART4, CD226, ICAM4, CDCP1, ENG, LAIR2, PDGFRB, IL6ST, TNFRSF1A, CD48, VCAM1, CSF2RB, TSPAN7,
FCGR2A, ICAM1, ENTPD1, CEACAM8, CD7, KIT, CLEC4C, TLR4, ITGAE, LRP1, MS4A1, NCAM1, CDH2, CD1E, CD3G, TNFRSF1B, ITGA1, IL5RA, FCGR1A, CD200
